Transcription factor: CRX (cone-rod homeobox)
Species: Homo sapiens
Database: ChEA3 tissue library, prostate
Content: genes co-expressed with the factor in samples of this tissue

Co-expressed genes (300):
RP11-44F14.1, ZNF843, UPB1, TMEM213, TCEANC, MEFV, CD3G, DRAXIN, IDO2, GSDMA, RP5-994D16.11, SLC52A1, CIMIP5, MORN3, RP11-2I17.1, FCRL2, RP11-680E19.1, RP11-229P13.2, CFAP97D1, TMEM105, AK7, IZUMO1, AL365202.1, WBP2NL, CFAP221,
TM4SF20, MPP4, TCEANC2, IL12RB1, TMEM78, MRPS17P1, NANOG, FADS6, TNIP3, MAP3K15, RASGRP4, L1TD1, USHBP1, CA14, TMPRSS11B, KCNA7, SCN1A, RP11-77H9.1, ATCAY, VWA5B1, OTUD6A, ZNF101, STRC, CYP3A43, LRRC74B,
LRRD1, SLC24A4, SIAH3, EFCAB5, ZNF208, NLRP12, LLNLF-187D8.1, TMEM266, GRM4, NYAP2, NUGGC, ZBTB8B, LIN28A, SLC2A14, ZIM3, TEX35, RP5-859M6.1, DOCK8-AS1, FBXO48, TRIM73, ADGRF2P, GPR83, PANO1, MYO15A, IRGM,
CCDC157, ABCB5, RP11-58E21.1, CLLU1, ZC3H12D, RP11-331G2.6, CTB-167G5.6, KCNE1, NMNAT1, SLC4A8, CPT1C, MAS1, FFAR2, AL360294.1, PRDM14, VENTXP4, SLIRP-OT1, LAX1, PINLYP, C12orf60, RP11-124D2.7, ACTG1P9, IARS2P1, RPH3A, TMPRSS11BNL,
CTCFL, WNT9B, KIF6, EIF2S2P5, ZNF835, TNFRSF9, PRSS27, FOXL2NB, RP11-15G8.1, ATP1A4, LRRC2, NDE1P2, ZBP1, SPMIP5, ALG14, INPP5B, CNR2, BCL2L14, RBM22P2, AJAP1, AC012454.4, DNAAF1, OPRM1, RIPPLY3, SLC7A14,
CSF2RA, RPL21P135, SHE, OPRD1, NR5A2, TMPRSS12, RP11-111M22.2, CCDC27, NPAP1P2, TMEM236, RPS15AP6, RP11-460G11.2, RGSL1, RHD, ZBTB8A, NME6, FAM181B, ACP7, PGBD4, TTC16, GEMIN6, TSLIG3C, RP11-454F8.2, SCRG1, TMPRSS3,
B3GALT1, GPN2, SLC2A3P2, ART4, TERB2, CACNG8, BNIP3P37, NANOGP1, TLCD3B, RP11-74M13.4, RP11-153I24.5, NAP1L4P1, RP11-586D19.1, CHRM5, CHST6, CPLX4, FBXO24, SPP2, UBE2V2P4, ZNF713, NPFFR1, RP11-182I10.2, HTR3B, CA6, ABHD12B,
SLC9B1, IGHVII-28-2, AC004076.7, AARD, RP1-39G22.4, GAPDHP72, KRT18P57, AC010886.2, SCN3B, RP11-1348G14.1, HMGB3P9, ZNF284, C5AR2, RP11-5P18.1, TPRXL, CTC-539A10.7, PRSS40A, AMD1P4, FCRL1, CYP27C1, RP11-201O14.1, CD209, NOS2P3, GRM6, SNTG1,
RP3-476K8.4, ZNF563, PYHIN1, AC005086.2, C2orf81, HCAR1, APOC1P1, TMA16P2, SYCP1, SLC1A6, RP5-1000K24.2, SLC28A2, BHMT, CA5A, ARHGAP42P4, RP11-730A19.5, RP1-134O19.3, CD300LD, FUT1, RP11-275F13.3, CTRC, PGA3, FUT9, RP4-730K3.3, RP4-631H13.6,
FAM178B, ZNF225, CROCCP3, MASP2, RPL5P4, SULT2A1, OR7D2, RP4-591B8.2, PKD2L2, NOS1, OTOA, SPN, HSD3BP5, ANKRD55, IZUMO2, CFAP74, ASB4, CELA2A, RPL23AP17, HSD3B2, C1orf87, STPG1, INKA2, FBXW12, AC156455.2,
RP11-286N22.8, ARL11, CAGE1, RP11-382D8.5, AKNAD1, RP11-132G19.3, RP4-803A2.2, GJD4, METTL21EP, SHISAL2A, DNAI3, ERN2, GIPR, SLC30A2, PAX4, TTC34, DDX11L1, RP11-182I10.1, CCL28, DNAH10OS, BSND, CELA2B, GAPDHP33, MYPN, CLCN3P1,
CYP21A1P, DNAI4, CIMAP2, MDS2, DNAAF6, AC008914.1, RP11-4K3__A.3, SAG, RP11-460I13.6, RP11-346I3.2, PCDHB1, MORN1, ZFP42, MSANTD1, XKR4, RP11-483G21.3, SNTN, KCNA2, RP11-809N15.3, LRRC10, RP11-345P4.6, CTC-281F24.3, AC131263.1, HNRNPA1P68, CTD-2547L16.3
